Set: intermediate mesodermal cell differentiation
Species: Danio rerio
Database: FishEnrichr library Phenotype GeneRIF Predicted zscore
Set type: genes predicted for the term from their co-expression with genes already linked to it

Genes (76):
- ak2 (adenylate kinase 2)
- akap12b (A-kinase anchoring protein 12b)
- apela (apelin receptor early endogenous ligand)
- asb11 (ankyrin repeat and SOCS box containing 11)
- bmp2b (bone morphogenetic protein 2b)
- bmp7a (bone morphogenetic protein 7a)
- bms1 (BMS1 ribosome biogenesis factor)
- brd2a (bromodomain containing 2a)
- ccnd1 (cyclin D1)
- ccr7 (C-C motif chemokine receptor 7)
- cdc25b (cell division cycle 25B)
- cdc6 (cell division cycle 6 homolog (S. cerevisiae))
- cdkn1bb (cyclin dependent kinase inhibitor 1Bb)
- cdt1 (chromatin licensing and DNA replication factor 1)
- ctcf (CCCTC-binding factor (zinc finger protein))
- cxcl11.1 (C-X-C motif chemokine ligand 11, tandem duplicate 1)
- cxcr4a (C-X-C motif chemokine receptor 4a)
- cyp26a1 (cytochrome P450 family 26 subfamily A member 1)
- ddx27 (DEAD-box helicase 27)
- ddx39ab (DExD-box helicase 39Ab)
- dhx16 (DEAH-box helicase 16)
- dkc1 (dyskerin pseudouridine synthase 1)
- dvl2 (dishevelled segment polarity protein 2)
- elavl1a (ELAV like RNA binding protein 1a)
- etv4 (ETS variant transcription factor 4)
- eve1 (even-skipped-like1)
- ezh2 (enhancer of zeste 2 polycomb repressive complex 2 subunit)
- fbl (fibrillarin rRNA 2'-O-methyltransferase)
- foxa3 (forkhead box A3)
- fzd7b (frizzled class receptor 7b)
- gadd45aa (growth arrest and DNA damage inducible alpha a)
- gdf3 (growth differentiation factor 3)
- gna13b (G protein subunit alpha 13b)
- has2 (hyaluronan synthase 2)
- her7 (hairy and enhancer of split related-7)
- id1 (inhibitor of DNA binding 1, HLH protein)
- ifi30a (IFI30 lysosomal thiol reductase a)
- il7r (interleukin 7 receptor)
- itga5 (integrin subunit alpha 5)
- klf17 (KLF transcription factor 17)
- kri1 (KRI1 homolog)
- mapk14a (mitogen-activated protein kinase 14a)
- metap2b (methionyl aminopeptidase 2b)
- mgaa (MAX dimerization protein MGA a)
- mych (myelocytomatosis oncogene homolog)
- nipblb (NIPBL cohesin loading factor b)
- noto (notochord homeobox)
- pnn (pinin, desmosome associated protein)
- pnrc2 (proline-rich nuclear receptor coactivator 2)
- poc1b (POC1 centriolar protein B)
- polr1d (RNA polymerase I and III subunit D)
- ponzr1 (plac8 onzin related protein 1)
- pou5f3 (POU domain, class 5, transcription factor 3)
- rac1a (Rac family small GTPase 1a)
- rasl11b (RAS-like, family 11, member B)
- runx3 (RUNX family transcription factor 3)
- sall4 (spalt-like transcription factor 4)
- slc43a1a (solute carrier family 43 member 1a)
- snai1a (snail family zinc finger 1a)
- snu13b (SNU13 homolog, small nuclear ribonucleoprotein b (U4/U6.U5))
- snw1 (SNW domain containing 1)
- sox3 (SRY-box transcription factor 3)
- sp1 (sp1 transcription factor)
- stm (starmaker)
- tbxta (T-box transcription factor Ta)
- tcf3a (transcription factor 3a)
- tcf7 (transcription factor 7)
- tdgf1 (teratocarcinoma-derived growth factor 1)
- tlr1 (toll-like receptor 1)
- tp53 (tumor protein p53)
- tsen54 (TSEN54 tRNA splicing endonuclease subunit)
- vgll4l (vestigial like 4 like)
- vox (ventral homeobox)
- vrtn (vertebrae development associated)
- wdr43 (WD repeat domain 43)
- wnt11 (wingless-type MMTV integration site family, member 11)
